Disease: visceral heterotaxy 1
Species: Xenopus laevis
Database: Alliance of Genome Resources disease annotations
Description: A visceral heterotaxy that is characterized by randomization of the placement of visceral organs, including the heart, lungs, liver, spleen, and stomach and that has material basis in mutation in the ZIC3 gene on chromosome Xq26.
Identifier: DOID:0051016
Synonyms: congenital heart defects, multiple types, 1, X-Linked; dextrocardia with other cardiac malformations; Heterotaxy, Visceral, 1, X-Linked; Heterotaxy, Visceral, X-Linked; HTX1; laterality, X-linked
Parent terms: is a visceral heterotaxy; is a X-linked recessive disease; is a Congenital Heart Defects, X-Linked; is a Congenital Heart Defects, Multiple Types; is a dextrocardia
Evidence codes: IEA electronic annotation

Associated genes (2):
- zic3.L (Zic family member 3 L homeolog): implicated via orthology, IEA based on ZIC3 (Hsa)
- zic3.S (Zic family member 3 S homeolog): implicated via orthology, IEA based on ZIC3 (Hsa)
